Organism: Homo sapiens
Source: GTRD 20.06 (part 2 of 2)
Method: at least one ChIP-seq meta-cluster of the factor in the promoter, -1000 to +100 bp from the transcription start site

Bound genes, continued:
ITGAV, ITGB1, ITGB1-DT, ITGB3BP, ITGB5, ITGB8, ITPR1, ITPR1-DT, ITPRIPL2, ITSN1, JADE2, JAG1, JAKMIP2, JARID2, JARID2-AS1, JCAD, JMJD8, JOSD2, JPT1, JPX, JRK, JUN, JUP, KANK2, KANSL1,
KANSL1-AS1, KANSL2, KAT2B, KAT5, KAT6A, KAT6B, KAZALD1, KAZALD1-DT, KBTBD2, KBTBD4, KBTBD6, KBTBD6-DT, KBTBD8, KCND1, KCNH2, KCNIP2, KCNIP2-AS1, KCNJ5-AS1, KCNQ2, KCTD10, KCTD13, KCTD15, KCTD2, KCTD21, KCTD9,
KDM1A, KDM2B, KDM3A, KDM3B, KDM4A, KDM4C, KDM5C, KDM6B, KDM8, KHDC4, KHDRBS1, KIAA0319L, KIAA1191, KIAA1217, KIAA1549, KIAA1671, KIF16B, KIF18B, KIRREL1, KLC1, KLF16, KLF6, KLHDC3, KLHDC8B, KLHDC9,
KLHL12, KLHL20, KLHL26, KLHL27, KLHL5, KLHL7, KLHL9, KLRG1, KMT2A, KMT2B, KMT2C, KMT5C, KNL1, KNTC1, KPNA1, KPNA2, KPNB1, KPNB1-DT, KPTN, KRAS, KREMEN1, KRT19, KRT7, KRT7-AS, KRT75,
KRT8, KRT80, KRTAP5-AS1, KRTCAP2, L3MBTL2, L3MBTL3, LACTB, LAMA3, LAMP1, LAMTOR2, LAMTOR4, LARGE1, LARGE1-AS1, LARGE2, LARP1, LARP7, LARS1, LASP1, LBX1, LCDR, LCORL, LDB3, LDHB, LEF1, LEMD1,
LENG1, LENG9, LETM2, LFNG, LGALS1, LGI4, LGR6, LHX1, LHX4, LIG1, LIMA1, LIMCH1, LIN7C, LINC00574, LINC00629, LINC00652, LINC00682, LINC00853, LINC00857, LINC00881, LINC00886, LINC00941, LINC01126, LINC01132, LINC01275,
LINC01356, LINC01559, LINC01569, LINC01586, LINC01600, LINC01635, LINC01703, LINC01730, LINC02003, LINC02029, LINC02168, LINC02288, LINC02289, LINC02366, LINC02453, LINC02615, LINC02846, LINC02870, LINC02901, LINC02961, LINC02971, LINC02980, LINC02983, LINS1, LIPG,
LIPT1, LMAN2, LMBR1, LMNA, LMNTD2, LMO7, LMTK3, LNC-LBCS, LNCMB1, LNPEP, LOC100506235, LOC100996437, LOC101926907, LOC101927344, LOC101927572, LOC101927702, LOC101928053, LOC101929269, LOC101929270, LOC101929408, LOC101929657, LOC105274304, LOC105371062, LOC105372480, LOC105376892,
LOC107984948, LOC107985020, LOC124900275, LOC124901355, LOC124901405, LOC124902453, LOC124902769, LOC124903031, LOC124903852, LOC124904695, LOC124904769, LOC124904795, LOC124907725, LONRF3, LOXL2, LPCAT4, LPP, LPP-AS2, LPXN, LRCH4, LRIF1, LRIG1, LRP10, LRP6, LRP8,
LRRC23, LRRC51, LRRD1, LRWD1, LSM14B, LSM8, LSR, LTA4H, LTBP4, LTN1, LUC7L3, LY6G5C, LYPLAL1, LYPLAL1-DT, LZTS2, M6PR, MACC1, MACF1, MAD2L1BP, MAF1, MAFB, MAGED2, MAGI2-AS3, MAGIX, MALAT1,
MAMSTR, MAN1A2, MAN2C1, MANBA, MAP1B, MAP1LC3B, MAP2K1, MAP2K2, MAP2K3, MAP2K4P1, MAP2K6, MAP3K10, MAP3K12, MAP3K3, MAP3K9, MAP3K9-DT, MAP7D1, MAPK1IP1L, MAPK3, MAPK9-DT, MAPKBP1, MARCHF5, MARCHF6, MARCHF6-DT, MARCHF7,
MARCHF8, MARCHF9, MARCKS, MARCOL, MARK2, MARK4, MARS1, MARVELD2, MATR3, MBD2, MBD5, MBD6, MBIP, MBLAC2, MC1R, MCC, MCM7, MCOLN1, MDH1, MDK, MDM2, MDM4, ME1, MEA1, MED13,
MED18, MED19, MED23, MED24, MED29, MED4, MED6, MEF2C, MEGF10, MEGF8, MEIS2, MEMO1, MEPCE, MET, METTL15, METTL16, METTL25, METTL27, METTL9, MEX3B, MFAP4, MFSD1, MFSD8, MGAT1, MICALL1,
MICU1, MIDN, MILIP, MIR1302-3, MIR141, MIR1538, MIR1915, MIR200C, MIR200CHG, MIR22HG, MIR320A, MIR3651, MIR3912, MIR3913-1, MIR4258, MIR4512, MIR4727, MIR4733, MIR4733HG, MIR4754, MIR4999, MIR5091, MIR5188, MIR548AL, MIR548AW,
MIR5689HG, MIR584, MIR6763, MIR6775, MIR6821, MIR759, MIR7977, MIR9-1HG, MIRLET7I, MIRLET7IHG, MIS12, MISP, MKLN1-AS, MLEC, MLF2, MLLT10, MLLT6, MMACHC, MMADHC, MMP11, MND1, MNT, MOB1A, MOB4, MORF4L1,
MOV10, MPC2, MPHOSPH9, MPND, MPPE1, MPV17, MRC2, MRM1, MRO, MRPL11, MRPL20-AS1, MRPL21, MRPL24, MRPL38, MRPL39, MRPL42, MRPL45, MRPL46, MRPL48, MRPL49, MRPL51, MRPL58, MRPS11, MRPS12, MRPS16,
MRPS17, MRPS23, MRPS27, MRPS31, MSC-AS1, MSH2, MSL1, MSL2, MSRB2, MST1R, MT-CO1, MT-CYB, MT-ND4, MT-ND6, MT-RNR1, MT-TE, MT-TF, MT-TQ, MT-TT, MT-TW, MTA3, MTCO3P12, MTERF1, MTF1, MTF2,
MTHFR, MTMR11, MTMR4, MTND2P28, MTND5P11, MTRFR, MTRR, MTTP, MTX1, MUC1, MUS81, MVK, MX1, MXI1, MXRA8, MYCBP2, MYCL, MYCN, MYEF2, MYH10, MYH9, MYH9-DT, MYL6B, MYLIP, MYO15A,
MYO15B, MYO19, MYO1B, MYO1B-AS1, MYO1C, MZB1, MZF1, NAA38, NAA80, NAB2, NAGK, NAGLU, NAV2, NBN, NBPF1, NCAM1, NCAM1-AS2, NCAPD2, NCAPD3, NCBP1, NCDN, NCLN, NCOA1, NCOA3, NCOA7,
NCOR2, NDRG2, NDST1, NDUFA12, NDUFA6, NDUFA6-DT, NDUFAF1, NDUFAF6, NDUFB2, NDUFB7, NDUFS2, NDUFS3, NDUFS7, NEAT1, NEDD8, NEDD8-MDP1, NEK5, NELFE, NEMP1, NEO1, NEURL4, NEUROG1, NEUROG3, NEXN, NF1,
NFAT5, NFATC2, NFATC4, NFE2, NFE2L2, NFIA, NFIC, NFKB2, NFKBIA, NFKBID, NFKBIL1, NFRKB, NFU1, NFX1, NFYC, NIBAN2, NID1, NIP7, NIPSNAP1, NIPSNAP2, NKIRAS1, NKTR, NKX2-1, NLE1, NLGN1,
NLGN2, NLN, NME1, NME1-NME2, NME6, NMT1, NOB1, NOC4L, NOG, NOL11, NOL4, NOL4L, NONO, NOP10, NOP16, NOP2, NORAD, NOS1AP, NOS3, NOSIP, NPAS1, NPAS3, NPDC1, NPHS1, NPLOC4,
NPM1, NPRL2, NPTN, NPTX1, NQO1, NQO1-DT, NR1D2, NR1H2, NR2F1, NR2F1-AS1, NR4A2, NR5A1, NRCAM, NRDC, NRP1, NSD1, NSG2, NSL1, NSMF, NT5DC2, NTF3, NTPCR, NUB1, NUBP1, NUCB2,
NUDT17, NUDT3, NUMA1, NUP155, NUP210, NUP214, NUP42, NUP43, NUP54, NUP62, NUP88, NUP93-DT, NUTF2, NUTM1, NYAP1, OASL2P, OAZ1, OAZ2, OBSL1, OCIAD1, OCLN, ODAD3, ODR4, OGA, OGDH,
OGFOD2, OLIG2, OMA1, OPN3, OPRL1, ORAI3, ORC2, ORC4, ORMDL3, OSBP2, OSBPL10, OSBPL9, OSER1, OSER1-DT, OTUB1, P3H4, P4HTM, PACRG, PACRGL, PACSIN3, PAFAH1B2, PAFAH1B3, PAFAH2, PAIP1, PAIP2B,
PAK1, PAK4, PALS1, PAN2, PANK1, PANK2, PAQR9, PAQR9-AS1, PARN, PARP16, PARP3, PARP8, PARS2, PAXBP1, PAXBP1-AS1, PBLD, PBX1, PBX2, PCAT7, PCBD2, PCBP1, PCBP1-AS1, PCBP2, PCBP4, PCDH1,
PCF11, PCGF2, PCID2, PCK2, PCLAF, PCOLCE, PDCD10, PDCD4, PDCD6, PDE4A, PDE4D, PDE4D-AS1, PDE6D, PDE8A, PDE9A, PDGFB, PDGFC, PDIA3, PDLIM7, PDRG1, PDXDC1, PDZD8, PEA15, PEAK1, PEG10,
PELI3, PER1, PES1, PET100, PEX10, PEX11A, PEX16, PEX39, PEX5, PFKFB3, PFKFB3-AS1, PFKFB4, PFKM, PGAM1P5, PGAP1, PGCKA1, PGM2L1, PHB2, PHF12, PHF13, PHF14, PHF21A, PHF21B, PHF23, PHF3,
PHLDB1, PHLPP1, PHTF2, PI4KB, PIAS1, PICALM, PIDD1, PIGF, PIGK, PIGM, PIGP, PIGW, PIK3AP1, PIK3C3, PIK3R3, PIM1, PIM2, PIMREG, PIP4K2C, PIP4P1, PIP5KL1, PIPOX, PITX1, PITX2, PJA2,
PKIB, PKM, PLAUR, PLCD1, PLCD3, PLCG1-AS1, PLD3, PLEC, PLEKHA5, PLEKHG2, PLEKHH3, PLEKHJ1, PLEKHO1, PLGRKT, PLK1, PLOD3, PLSCR4, PLXDC1, PLXNA2, PLXNB1, PM20D2, PMEL, PMF1, PMF1-BGLAP, PMM1,
PMPCA, PMPCB, PMS2, PNCK, PNISR, PNKP, PNO1, PNPLA6, PNPLA8, PNRC1, PODNL1, POFUT2, POGZ, POLB, POLD4, POLDIP3, POLE, POLE3, POLE4, POLG, POLG-DT, POLL, POLQ, POLR1C, POLR2F-AS1,
POLR2I, POLR3B, POLR3D, POLR3F, POLR3G, POLR3H, POLR3K, POM121, POP7, POU2F1, POU2F2, POU6F1, PPARGC1B, PPCDC, PPIE, PPIG, PPM1A, PPM1D, PPM1F, PPM1H, PPM1J, PPM1N, PPP1R12B, PPP1R12C, PPP1R13B,
PPP1R13B-DT, PPP1R14B, PPP1R14B-AS1, PPP1R18, PPP1R3D, PPP2CA, PPP2CB, PPP2R3C, PPP2R5A, PPP2R5B, PPP3CA, PPP4R2, PPT2, PPT2-EGFL8, PRAME, PRAME-AS, PRCC, PRDM8, PRDX4, PRDX5, PRELID1, PRICKLE2-AS3, PRIM1, PRIM2, PRKCE,
PRKCSH, PRKN, PRLR, PRM3, PRMT1, PRMT3, PRMT5, PRMT5-DT, PRND, PROCR, PRORP, PRPF31, PRPF6, PRPSAP2, PRR14, PRR3, PRR36, PRRC2B, PRRG2, PRRT1, PSCA, PSD2, PSMA4, PSMB3, PSMB9,
PSMC5, PSMD3, PSMD4, PSMG4, PSRC1, PTEN, PTGES3, PTK6, PTK7, PTMA, PTPA, PTPN11, PTPN21, PTPN23, PTPN23-DT, PTPN4, PTPN9, PTPRA, PTPRB, PTPRF, PTPRG, PTPRN, PTPRU, PTRHD1, PUM1,
PUM2, PURA, PWWP3A, PXMP2, PXN, PXN-AS1, PYROXD2, QKI, RAB10, RAB11A, RAB11B, RAB13, RAB1A, RAB27A, RAB29, RAB2B, RAB37, RAB3D, RAB40C, RAB5A, RAB5B, RAB5IF, RABAC1, RABGAP1, RABGEF1,
RABL3, RAD23B, RAD50, RAD51AP1, RAD52, RAD9A, RAET1E, RAG1, RAI1, RALB, RALBP1, RALGAPA2, RANBP1, RANBP10, RANGAP1, RAP2C, RAP2C-AS1, RAPH1, RARA, RARS1, RASGRP4, RASSF5, RASSF7, RB1CC1, RBBP4,
RBBP5, RBBP7, RBFOX2, RBIS, RBL1, RBM14, RBM14-RBM4, RBM38, RBM39, RBM4, RBM42, RBM7, RC3H1-DT, RCAN2, RCBTB2, RCC1, RCC2, RCHY1, RCOR1, RCOR3, RDM1, REEP2, REEP4, REG4, REP15,
REPIN1, REV1, REV3L, RFC2, RFT1, RFX5, RFX5-AS1, RGL2, RGMB, RGS19, RGS9BP, RHBDD1, RHBDD3, RHOA, RHOB, RHOBTB3, RHOC, RHOF, RIC8B, RIIAD1, RING1, RINT1, RITA1, RLF, RMI1,
RMND1, RMND5B, RMRP, RN7SK, RN7SKP114, RN7SKP276, RN7SL473P, RN7SL736P, RN7SL774P, RNA5SP131, RNF11, RNF111, RNF130, RNF138, RNF141, RNF157-AS1, RNF168, RNF182, RNF24, RNF26, RNF40, RNF43, RNPS1, RNU1-8P, RNU12,
RNU2-37P, RNU4-1, RNU4-2, RNU5A-1, RNU5B-1, RNU5E-1, RNU6-1301P, RNU6-1309P, RNU6-92P, RNVU1-22, RNVU1-27, RNY1, RNY4, ROR1, RPA2, RPAIN, RPGR, RPL10A, RPL13A, RPL13P5, RPL15, RPL18, RPL21, RPL22, RPL22L1,
RPL23A, RPL23AP79, RPL27, RPL3, RPL32, RPL36, RPL4, RPL5, RPL6, RPLP0, RPLP1, RPLP2, RPN1, RPP38, RPP38-DT, RPRD2, RPS12, RPS13, RPS14, RPS15, RPS16, RPS17, RPS19, RPS19BP1, RPS20,
RPS20P29, RPS26, RPS27, RPS2P46, RPS3, RPS5, RPS6KA1, RPS6KC1, RPTOR, RPUSD2, RRAGC, RRAGC-DT, RRM2, RRM2B, RRP36, RRP9, RSBN1L, RSPH3, RSRC1, RSRC2, RSRP1, RTCB, RTN2, RTN4, RUBCN,
RUNDC3A, RUNX2, RUVBL1-AS1, RUVBL2, S100A14, S100A2, S100A6, S1PR5, SAE1, SALL1, SAMD11, SAMD13, SARS2, SART1, SASS6, SAT1, SAT1-DT, SATB2, SATB2-AS1, SAV1, SAXO2, SBNO1, SBNO1-AS1, SCAF1, SCAF11,
SCAF8, SCAMP2, SCAMP3, SCAMP4, SCAND1, SCARNA2, SCD, SCIRT, SCN1B, SCN3B, SCN4B, SCRN2, SCTR-AS1, SCYL3, SDAD1P1, SDE2, SDHA, SDHAP3, SDR39U1, SDSL, SEC1P, SEC22C, SEC24C, SELENBP1, SELENOF,
SELENOM, SELENOW, SEMA3C, SEMA4A, SEMA4B, SEMA4C, SEMA5B, SEMA6A, SEMA6D, SENP1, SENP6, SEPHS1, SEPSECS, SEPTIN1, SEPTIN2, SEPTIN7, SEPTIN7-DT, SEPTIN9, SERF2, SERINC4, SERPINI1, SERTAD3, SERTAD3-AS1, SET, SETD2,
SETD4, SETD5, SETDB1, SETDB2, SF1, SF3A2, SF3A3, SF3B4, SF3B5, SF3B6, SFR1, SFT2D1, SGCE, SGK1, SH2B1, SH2B3, SH2D2A, SH2D5, SH2D6, SH3GL1, SH3RF2, SH3TC2-DT, SHARPIN, SHC1, SHH,
SHKBP1, SHLD3, SHMT2, SHOC1, SIAH2, SIL1, SIN3A, SIRT5, SIX1, SIX5, SKIC2, SKIDA1, SKIL, SLBP, SLC12A9, SLC12A9-AS1, SLC16A1, SLC16A2, SLC16A3, SLC24A1, SLC25A12, SLC25A17, SLC25A19, SLC25A23, SLC25A29,
SLC25A37, SLC25A38, SLC25A45, SLC27A3, SLC28A2-AS1, SLC29A2, SLC30A1, SLC35A5, SLC35E4, SLC35G1, SLC38A1, SLC38A2, SLC38A4-AS1, SLC38A9, SLC39A1, SLC39A11, SLC39A14, SLC39A8, SLC39A9, SLC3A2, SLC44A1, SLC44A2, SLC45A4, SLC4A2, SLC4A8,
SLC4A8-AS1, SLC50A1, SLC60A2-DT, SLC61A1, SLC6A15, SLC6A6, SLC6A8, SLC7A10, SLC7A7, SLC8A2, SLC9A1, SLC9A6, SLC9A7, SLCO2A1, SLFN5, SMAD6, SMAD7, SMAP1, SMAP2, SMARCC2, SMARCD2, SMC3, SMC4, SMG1, SMG1P3,
SMG7, SMG7-AS1, SMG8, SMG9, SMIM14, SMIM14-DT, SMIM15, SMIM20, SMIM29, SMO, SMPD1, SNAP29, SNAP47, SNAPC5, SNF8, SNHG1, SNHG10, SNHG12, SNHG16, SNHG17, SNHG25, SNHG5, SNORA13, SNORA16A, SNORA24B,
SNORA48, SNORA50C, SNORA84, SNORD104, SNORD13, SNORD15A, SNORD1C, SNORD25, SNORD26, SNORD27, SNORD42B, SNORD43, SNORD54, SNORD84, SNRNP25, SNRNP27, SNRPC, SNRPD3, SNRPE, SNTB2, SNUPN, SNX1, SNX10-AS1, SNX16, SNX17,
SOCS2, SOCS2-AS1, SOCS4, SOCS5, SORBS3, SP1, SP2, SP4, SP7, SPA17, SPAG17, SPAG7, SPATA20, SPATA41, SPATS2, SPECC1, SPECC1L, SPECC1L-ADORA2A, SPG11, SPHK2, SPIDR, SPOP, SPPL2A, SPRED1, SPRED3,
SPRY1, SPRY3, SPRY4, SPRYD3, SPRYD7, SPTAN1, SPTBN4, SRC, SRCAP, SREBF2, SREK1, SRF, SRGAP1, SRP72, SRRD, SRRM2, SRRM2-AS1, SRRT, SRSF1, SRSF10, SRSF11, SRSF12, SRSF3, SRSF4, SRSF5,
SS18, SSBP1, SSBP2, SSBP3, SSC5D, SSH2, ST3GAL1, ST3GAL2, ST3GAL5, ST6GALNAC2, STAG2, STAMBP, STAP2, STAT3, STAT4-AS1, STAT6, STC2, STEAP2, STEAP2-AS1, STIM1, STK17A, STK35, STMN1, STMN3, STON1,
STON1-GTF2A1L, STOX1, STPG1, STRA6, STRADB, STT3B, STX16, STX16-NPEPL1, STX18, STX18-AS1, STX5, STX5-DT, STXBP1, STXBP3, STYK1, SUDS3, SUGT1P3, SULF2, SUMF2, SUMO2, SUPT3H, SUPT4H1, SURF6, SUSD4, SUZ12,
SVBP, SVOP, SYCN, SYDE2, SYMPK, SYNCRIP, SYNGAP1, SYNGR2, SYNGR3, SYNJ1, SYS1, SYS1-DBNDD2, SYT17, SYT3, SYTL1, SZRD1, TAB1, TAB2, TACC2, TADA3, TAF8, TAGAP-AS1, TAGLN2, TAMALIN, TAOK1,
TAP1, TAP2, TAPBPL, TARBP2, TARDBP, TARS1, TASOR2, TATDN3, TAX1BP1-AS1, TBC1D14, TBC1D17, TBC1D22A, TBC1D22B, TBC1D23, TBC1D25, TBC1D31, TBC1D4, TBC1D9, TBCB, TBCC, TBKBP1, TBL1X, TBL1XR1, TBL3, TBPL1,
TBXA2R, TCF12, TCF25, TCF3, TCP11L2, TCTA, TCTN3, TDH, TEAD2, TECPR2, TEDC1, TEDC2-AS1, TEF, TESMIN, TEX10, TEX22, TEX48, TFAM, TFPT, TGFBR3, TGIF1, TGILR, THAP1, THAP11, THAP2,
THAP6, THAP8, THBS3, THBS4-AS1, THOC6, THRA, THRAP3, THSD4, THTPA, THUMPD3-AS1, TIAF1, TIAM2, TIGAR, TIMM10B, TIMP1, TINF2, TIPARP, TIPE2, TIPIN, TJP3, TLCD1, TLE1, TLE2, TLE3, TLE5,
TLE6, TLK1, TLK2, TLL2, TM2D3, TMCC2, TMCO1, TMCO6, TMED7, TMED7-TICAM2, TMEM101, TMEM106C, TMEM107, TMEM115, TMEM117, TMEM123, TMEM141, TMEM14B, TMEM14B-DT, TMEM181, TMEM184A, TMEM187, TMEM198B, TMEM200B, TMEM209,
TMEM217, TMEM219, TMEM238L, TMEM242, TMEM253, TMEM256, TMEM258, TMEM263, TMEM263-DT, TMEM265, TMEM266, TMEM267, TMEM35B, TMEM39A, TMEM44, TMEM60, TMEM62, TMEM65, TMEM69, TMEM70, TMEM74B, TMEM82, TMEM88, TMEM91, TMLHE,
TMPO, TMPPE, TMT1B, TMTC1, TMTC2, TMTC4, TMX2, TMX2-CTNND1, TNFAIP3, TNFAIP8, TNFRSF8, TNIK, TNIP1, TNK2, TNNT1, TNPO2, TNPO3, TNRC18, TNRC6A, TNRC6B, TNRC6C-AS1, TNS2, TNS2-AS1, TOB1, TOB1-AS1,
TOMM22, TOR4A, TOX4, TP53, TP53BP1, TP53BP2, TP53I11, TP53TG5, TPH2, TPI1P2, TPM1, TPM4, TPR, TPX2, TRA2A, TRA2B, TRADD, TRAF3IP2-AS1, TRAF4, TRAJ7, TRAK2, TRAPPC13, TRAPPC3, TRAPPC9, TRBV8-1,
TRERF1, TRIAP1, TRIB1, TRIB3, TRIM11, TRIM15, TRIM23, TRIM24, TRIM25, TRIM4, TRIM46, TRIM56, TRIP11, TRIP6, TRMO, TRMT10A, TRMT112, TRMT13, TRMT2A, TRMT61A, TSC1, TSC22D1, TSC22D1-AS1, TSC22D4, TSFM,
TSGA10, TSHZ3, TSLIG1, TSNAXIP1, TSPAN10, TSPAN2, TSPAN31, TSPAN4, TSPAN8, TSR1, TSSK3, TSTD2, TTBK2, TTC13, TTC32, TTC39A, TTC41P, TTC5, TTC6, TTC9C, TTI2, TTK, TTYH1, TUBA1B, TUBA1C,
TUBB2A, TUBB2B, TUBB4A, TUBG2, TVP23B, TXLNB, TXNDC12, TXNDC15, TXNIP, TXNL1, TXNRD1, TYMP, TYRO3, TYSND1, TZMP1, U2AF2, U2SURP, U47924.2, UACA, UBA1, UBA2, UBAP1, UBAP2, UBB, UBC,
UBE2B, UBE2D3, UBE2E1, UBE2H, UBE2J2, UBE2L3, UBE2L6, UBE2M, UBE2Q1, UBE2W, UBE3B, UBE4B, UBL7, UBL7-DT, UBQLN1, UBQLN1-AS1, UBQLN4, UBXN2A, UBXN7, UGP2, UHRF1, UIMC1, UNC13D, UNC45A, UNC5C,
UNK, UNKL, UNKL-AS1, UPF2, UPK2, UQCC5, UQCC6, UQCR10, UQCRQ, URM1, USE1, USO1, USP22, USP30, USP32, USP34, USP34-DT, USP35, USP36, USP37, USP43, USP44, USP47, USP48, USP49,
USP5, USP9X, USPL1, UTP18, UTP25, VAMP1, VAMP2, VAMP7, VARS2, VASP, VAX2, VCL, VCPIP1, VDAC2, VEGFA, VIM, VIM-AS1, VIPAS39, VIRMA, VIRMA-DT, VMA22, VPS11, VPS25, VPS26B, VPS37A,
VPS41, VPS51, VSNL1, VTA1, VTRNA1-1, VTRNA1-2, VWA7, WASF1, WASL, WASL-DT, WDHD1, WDPCP, WDR13, WDR36, WDR37, WDR38, WDR5, WDR59, WDR62, WDR93, WEE1, WEE2-AS1, WFDC3, WHR1, WNK1,
WNT2B, WNT9B, WRAP53, WSB2, WTIP, XAB2, XIAP, XPNPEP3, XRCC1, XRCC2, XRN1, XXYLT1, YAP1, YARS1, YARS2, YBX1, YBX3, YES1, YIPF3, YJU2, YPEL3, YPEL3-DT, YTHDC1, YTHDF2, YWHAE,
YWHAG, YWHAH, Y_RNA, Z93241.1, ZACN, ZBED6, ZBTB17, ZBTB26, ZBTB37, ZBTB4, ZBTB7A, ZBTB7B, ZC3H10, ZC3H12A, ZC3H14, ZC3H15, ZC3H4, ZC3HAV1, ZCCHC9, ZCWPW1, ZCWPW2, ZDHHC17, ZER1, ZFAND3, ZFAND6,
ZFAT, ZFC3H1, ZFHX2, ZFP1, ZFP14, ZFP30, ZFP36, ZFP36L1, ZFP62, ZFP91, ZFPM1, ZFYVE1, ZGRF1, ZIC2, ZKSCAN5, ZMAT1, ZMAT5, ZMIZ1, ZMIZ1-AS1, ZMPSTE24, ZMYM3, ZNF133, ZNF143, ZNF143-AS1, ZNF146,
ZNF184, ZNF185, ZNF217, ZNF219, ZNF221, ZNF227, ZNF236-DT, ZNF24, ZNF250, ZNF260, ZNF271P, ZNF280D, ZNF292, ZNF3, ZNF317, ZNF341-AS1, ZNF345, ZNF382, ZNF384, ZNF385A, ZNF398, ZNF408, ZNF429, ZNF440, ZNF444,
ZNF461, ZNF488, ZNF503, ZNF503-AS2, ZNF524, ZNF564, ZNF565, ZNF574, ZNF575, ZNF585B, ZNF589, ZNF608, ZNF616, ZNF639, ZNF644, ZNF652-AS1, ZNF653, ZNF687, ZNF687-AS1, ZNF688, ZNF70, ZNF700, ZNF703, ZNF740, ZNF76,
ZNF775, ZNF787, ZNF790, ZNF792, ZNF799, ZNF8, ZNF8-DT, ZNF8-ERVK3-1, ZNF821, ZNF860, ZNF862, ZNHIT1, ZNHIT3, ZNRF1, ZRANB3, ZSCAN2, ZSCAN30, ZSCAN9, ZSWIM3, ZSWIM9, ZWILCH, ZYX

Factor: ZNF281 (zinc finger protein 281)
